# GOBP_CHOLESTEROL_STORAGE

Organism: Mus musculus
Source: MSigDB 2026.2.Mm, GO biological process

cholesterol storage

Members (23):
Msr1, Ppara, Apob, Ces1a, Lipa, Nr1h2, Soat1, Pparg, Soat2, Lpl, Srebf2, Trem2, Ces1e, Ces1g, Stard4, Ttc39b, Npc1, Ces1f, Ehd1, Nr1h3, Scarb1, Npc2, Cd36

Exact source: GO:0010878
